Organism: Homo sapiens
Source: miEAA, miRTarBase mature

microRNAs (57):
- hsa-miR-192-5p
- hsa-miR-5680
- hsa-miR-7-1-3p
- hsa-miR-519c-3p
- hsa-miR-615-3p
- hsa-miR-302a-5p
- hsa-miR-106a-5p
- hsa-miR-203a-3p
- hsa-miR-495-3p
- hsa-miR-490-3p
- hsa-miR-382-5p
- hsa-miR-4798-3p
- hsa-miR-106b-5p
- hsa-miR-93-5p
- hsa-miR-7-2-3p
- hsa-miR-215-5p
- hsa-miR-222-5p
- hsa-miR-3680-5p
- hsa-miR-3666
- hsa-miR-20b-5p
- hsa-miR-519d-3p
- hsa-miR-221-5p
- hsa-miR-548f-5p
- hsa-miR-148a-3p
- hsa-miR-193b-3p
- hsa-miR-6868-5p
- hsa-miR-16-5p
- hsa-miR-892c-5p
- hsa-miR-8073
- hsa-miR-188-3p
- hsa-miR-4477a
- hsa-miR-148b-3p
- hsa-miR-454-3p
- hsa-miR-301a-3p
- hsa-miR-520g-3p
- hsa-miR-130a-3p
- hsa-miR-520h
- hsa-miR-3156-3p
- hsa-miR-548aj-5p
- hsa-miR-506-5p
- hsa-miR-519a-3p
- hsa-miR-301b-3p
- hsa-miR-519b-3p
- hsa-miR-548g-5p
- hsa-miR-4719
- hsa-miR-17-5p
- hsa-miR-125b-1-3p
- hsa-miR-6755-3p
- hsa-miR-1260a
- hsa-miR-548x-5p
- hsa-miR-130b-3p
- hsa-miR-409-3p
- hsa-miR-526b-3p
- hsa-miR-5688
- hsa-miR-4295
- hsa-miR-20a-5p
- hsa-miR-1260b

microRNA set: PRNP
